Organism: Homo sapiens
Source: Enrichr library Jensen COMPARTMENTS
Set type: proteins located in a subcellular compartment
Resource: http://compartments.jensenlab.org/

Genes (177):
SYNGAP1, CHRNA3, ABI1, CRIPT, EEF2K, ARC, PLCB4, DTNBP1, CACNG5, GRM5, SRGAP2, SPOCK1, LYN, CAP2, SORCS3, CHRM1, NEFH, ADD2, SYN1, CNIH2, PRKCG, BAIAP2, LIN7A, SYNDIG1, ARRB1,
SHANK1, LZTS1, PCLO, PTCH1, DAB1, CACNG8, DLG4, SIPA1L1, MT3, NSMF, LRFN1, DLGAP3, MPDZ, EPS8, P2RX4, GOPC, FMR1, GRIA1, NLGN1, ADORA1, SHARPIN, IFNGR1, ARFGAP1, SPTBN1, DMTN,
CRYAB, DLGAP1, PDLIM5, AXIN2, CAMK2A, CAMK2G, DCLK1, CABP1, TANC1, SH2D5, ITGA8, HOMER2, NEURL1, KALRN, GAP43, RGS19, GRM3, ARF1, GRIN3A, CDK5, DNM3, MAP1B, PTK2B, GRM1, FYN,
BCR, MIB1, MAGI2, DBNL, GRIN1, NRGN, NLGN4X, GRIK2, ADGRB1, GRIN2C, SRCIN1, RGS14, ALS2, PALM, ANKS1B, EPB41L3, CDK5R1, VPS35, SIGMAR1, STRN, KCNAB2, SYT11, GPER1, DVL1, AXIN1,
NSF, KLHL17, MT-ND2, PPP1R9A, LRP8, SOS1, IGSF9B, NCS1, ARRB2, LZTS3, P2RY1, RUSC1, CACNA1C, FBXO45, NLGN4Y, NPTN, BMPR2, CPEB4, DNM2, GRIK5, DLG3, PSD3, SRC, DLG1, LIN7C,
MAPK8IP2, RAB8A, BSN, BNIP3, SEMA4C, DLGAP2, DRD2, ARHGAP32, ATP1A1, LRRC7, CNN3, MTMR2, CPEB1, DISC1, ARHGEF2, DNAJC6, DLG2, CAMK2N1, GSK3B, CLSTN3, EPHA4, PICK1, DRP2, PKP4, CLSTN2,
MAPT, NTRK2, NETO2, CTNNA2, ITPR1, MINK1, LRP4, PDPK1, HOMER3, HOMER1, MAP4, SHANK3, CPEB3, HIP1R, SYN3, GNG3, NETO1, ADD3, CNKSR2, CLSTN1, RTN4, SHANK2, SYNPO, GRIN2A, RGS20,
PJA2, ADAM10

Gene list: Postsynaptic density
